# integrin alpha4-beta7 complex

Organism: Mus musculus
Source: Gene Ontology annotations
Aspect: cellular component
Evidence codes: IBA biological aspect of ancestor; IEA electronic annotation; ISO sequence orthology

An integrin complex that comprises one alpha4 subunit and one beta7 subunit.

Genes annotated directly (2):
- Itga4 (integrin alpha 4): part of, IBA; ISO
- Itgb7 (integrin beta 7): part of, IEA; ISO

Identifier: GO:0034669
Synonyms: alpha4-beta7 integrin complex
Parent terms: is a integrin complex
